Hyperbilirubinemia
Homo sapiens, Human Phenotype Ontology gene annotations

An increased amount of bilirubin in the blood.

Identifier: HP:0002904
Synonyms: High blood bilirubin levels
Parent terms: is a Abnormal circulating bilirubin concentration
Child terms with annotated genes: Conjugated hyperbilirubinemia (43); Neonatal hyperbilirubinemia (25); Increased total bilirubin (17); Neonatal unconjugated hyperbilirubinemia (2); Unconjugated hyperbilirubinemia (22)

Genes with this phenotype in their diseases (73):
- ABCB11 (ATP binding cassette subfamily B member 11): Intrahepatic cholestasis of pregnancy (ORPHA:69665, occasional)
- ABCB4 (ATP binding cassette subfamily B member 4): Intrahepatic cholestasis of pregnancy (ORPHA:69665, occasional)
- ABCD3 (ATP binding cassette subfamily D member 3): congenital bile acid synthesis defect 5 (OMIM:616278, 1/1)
- ADK (adenosine kinase): adenosine kinase deficiency (OMIM:614300, 5/5)
- AKR1D1 (aldo-keto reductase family 1 member D1): Congenital bile acid synthesis defect type 2 (ORPHA:79303, very frequent); congenital bile acid synthesis defect 2 (OMIM:235555)
- ALDOA (aldolase, fructose-bisphosphate A): glycogen storage disease due to aldolase A deficiency (OMIM:611881, 1/1)
- ALDOB (aldolase, fructose-bisphosphate B): hereditary fructose intolerance (OMIM:229600)
- AMACR (alpha-methylacyl-CoA racemase): congenital bile acid synthesis defect 4 (OMIM:214950, 1/1)
- ANK1 (ankyrin 1): hereditary spherocytosis type 1 (OMIM:182900, 14/14); Hereditary spherocytosis (ORPHA:822, frequent)
- ATP7B (ATPase copper transporting beta): Wilson disease (OMIM:277900, 2/2)
- ATP8B1 (ATPase phospholipid transporting 8B1): Intrahepatic cholestasis of pregnancy (ORPHA:69665, occasional)
- CDAN1 (codanin 1): anemia, congenital dyserythropoietic, type 1a (OMIM:224120, 1/1)
- CHASERR (CHD2 adjacent suppressive regulatory RNA): neurodevelopmental disorder with dysmorphic facies, absent speech and ambulation, and brain abnormalities (OMIM:621012, 1/1)
- CHD8 (chromodomain helicase DNA binding protein 8): intellectual developmental disorder with autism and macrocephaly (OMIM:615032, 3/10)
- CYP7B1 (cytochrome P450 family 7 subfamily B member 1): congenital bile acid synthesis defect 3 (OMIM:613812, 1/1); Congenital bile acid synthesis defect type 3 (ORPHA:79302, frequent)
- DGUOK (deoxyguanosine kinase): mitochondrial DNA depletion syndrome 3 (hepatocerebral type) (OMIM:251880)
- EIF2AK3 (eukaryotic translation initiation factor 2 alpha kinase 3): Wolcott-Rallison syndrome (ORPHA:1667, occasional)
- EPB41 (erythrocyte membrane protein band 4.1): Hereditary elliptocytosis (ORPHA:288, occasional)
- EPB42 (erythrocyte membrane protein band 4.2): Hereditary spherocytosis (ORPHA:822, frequent)
- FH (fumarate hydratase): fumaric aciduria (OMIM:606812)
- FOCAD (focadhesin): liver disease, severe congenital (OMIM:619991, 5/14)
- GATA1 (GATA binding protein 1): congenital nonspherocytic hemolytic anemia 9 (OMIM:301083, 1/1)
- GLI2 (GLI family zinc finger 2): postaxial polydactyly-anterior pituitary anomalies-facial dysmorphism syndrome (OMIM:615849, 1/1)
- GSR (glutathione-disulfide reductase): hemolytic anemia due to glutathione reductase deficiency (OMIM:618660)
- GYPC (glycophorin C (Gerbich blood group)): Hereditary elliptocytosis (ORPHA:288, occasional)
- HK1 (hexokinase 1): non-spherocytic hemolytic anemia due to hexokinase deficiency (OMIM:235700)
- HMBS (hydroxymethylbilane synthase): ENCEPHALOPATHY, PORPHYRIA-RELATED (OMIM:620704, 1/3)
- IFT56 (intraflagellar transport 56): biliary, renal, neurologic, and skeletal syndrome (OMIM:619534, 1/6)
- KCNN4 (potassium calcium-activated channel subfamily N member 4): dehydrated hereditary stomatocytosis 2 (OMIM:616689)
- KIF23 (kinesin family member 23): Congenital dyserythropoietic anemia type III (ORPHA:98870, frequent)
- KLF1 (KLF transcription factor 1): anemia, congenital dyserythropoietic, type IVa (OMIM:613673, 2/3)
- LBR (lamin B receptor): Reynolds Syndrome (OMIM:613471)
- MED12 (mediator complex subunit 12): cholestasis-pigmentary retinopathy-cleft palate syndrome (OMIM:301068, 1/4)
- MPV17 (mitochondrial inner membrane protein MPV17): mitochondrial DNA depletion syndrome 6 (hepatocerebral type) (OMIM:256810, 1/1)
- MTTP (microsomal triglyceride transfer protein): Abetalipoproteinemia (ORPHA:14, frequent)
- NAA10 (N-alpha-acetyltransferase 10, NatA catalytic subunit): Ogden syndrome (OMIM:300855, 1/8)
- NEK8 (NIMA related kinase 8): Renal-hepatic-pancreatic dysplasia (ORPHA:294415, frequent)
- NPHP3 (nephrocystin 3): Renal-hepatic-pancreatic dysplasia (ORPHA:294415, frequent)
- NR1H4 (nuclear receptor subfamily 1 group H member 4): Intrahepatic cholestasis of pregnancy (ORPHA:69665, occasional)
- NT5C3A (5'-nucleotidase, cytosolic IIIA): hemolytic anemia due to pyrimidine 5' nucleotidase deficiency (OMIM:266120, 3/3)
- ODC1 (ornithine decarboxylase 1): neurodevelopmental disorder with alopecia and brain abnormalities (OMIM:619075, 1/1)
- OSTM1 (osteoclastogenesis associated transmembrane protein 1): autosomal recessive osteopetrosis 5 (OMIM:259720)
- OTX2 (orthodenticle homeobox 2): pituitary hormone deficiency, combined, 6 (OMIM:613986, 1/2)
- PAX8 (paired box 8): hypothyroidism, congenital, nongoitrous, 2 (OMIM:218700)
- PEX1 (peroxisomal biogenesis factor 1): peroxisome biogenesis disorder 1A (Zellweger) (OMIM:214100, 1/1)
- PEX19 (peroxisomal biogenesis factor 19): peroxisome biogenesis disorder 12A (Zellweger) (OMIM:614886, 1/1)
- PGK1 (phosphoglycerate kinase 1): Glycogen storage disease due to phosphoglycerate kinase 1 deficiency (ORPHA:713, frequent)
- POMC (proopiomelanocortin): obesity due to pro-opiomelanocortin deficiency (OMIM:609734)
- RACGAP1 (Rac GTPase activating protein 1): Congenital dyserythropoietic anemia type III (ORPHA:98870, frequent)
- RFX6 (regulatory factor X6): hypoplastic pancreas-intestinal atresia-hypoplastic gallbalder syndrome (OMIM:615710)
- RHAG (Rh associated glycoprotein): overhydrated hereditary stomatocytosis (OMIM:185000); Rh deficiency syndrome (ORPHA:71275, frequent)
- RHCE (Rh blood group CcEe antigens): Rh-Null Disease, Amorph Type (OMIM:617970); Rh deficiency syndrome (ORPHA:71275, frequent)
- RHD (Rh blood group D antigen): Rh deficiency syndrome (ORPHA:71275, frequent)
- RNU4ATAC (RNA, U4atac small nuclear): microcephalic osteodysplastic primordial dwarfism type I (OMIM:210710, 1/10)
- RNU6ATAC (RNA, U6atac small nuclear): Mendez-Johnson immunoneurologic syndrome (OMIM:621585, 1/1)
- SC5D (sterol-C5-desaturase): lathosterolosis (OMIM:607330, 1/1)
- SLC19A1 (solute carrier family 19 member 1): megaloblastic anemia, folate-responsive (OMIM:601775, 1/1)
- SLC25A13 (solute carrier family 25 member 13): neonatal intrahepatic cholestasis due to citrin deficiency (OMIM:605814, 3/3); Neonatal intrahepatic cholestasis due to citrin deficiency (ORPHA:247598, very frequent)
- SLC2A2 (solute carrier family 2 member 2): glycogen storage disease due to GLUT2 deficiency (OMIM:227810, 1/3)
- SLC4A1 (solute carrier family 4 member 1 (Diego blood group)): Hereditary spherocytosis (ORPHA:822, frequent); hereditary spherocytosis type 4 (OMIM:612653)
- SLCO1B1 (solute carrier organic anion transporter family member 1B1): Rotor syndrome (ORPHA:3111, frequent)
- SLCO1B3 (solute carrier organic anion transporter family member 1B3): Rotor syndrome (ORPHA:3111, frequent)
- SPTA1 (spectrin alpha, erythrocytic 1): Hereditary spherocytosis (ORPHA:822, frequent); Hereditary elliptocytosis (ORPHA:288, occasional)
- SPTB (spectrin beta, erythrocytic): hereditary spherocytosis type 2 (OMIM:616649, 2/2); Hereditary spherocytosis (ORPHA:822, frequent); Hereditary elliptocytosis (ORPHA:288, occasional)
- SPTBN1 (spectrin beta, non-erythrocytic 1): developmental delay, impaired speech, and behavioral abnormalities (OMIM:619475, 2/29)
- TCEAL1 (transcription elongation factor A like 1): neurodevelopmental disorder with gait disturbance, dysmorphic facies, and behavioral abnormalities, X-linked (OMIM:301094, 2/7)
- TFAM (transcription factor A, mitochondrial): mitochondrial DNA depletion syndrome 15 (hepatocerebral type) (OMIM:617156, 1/2)
- TMEM63B (transmembrane protein 63B): developmental and epileptic encephalopathy 118 (OMIM:621250, 2/2)
- TRMU (tRNA mitochondrial 2-thiouridylase): acute infantile liver failure due to synthesis defect of mtDNA-encoded proteins (OMIM:613070, 10/11)
- VPS33B (VPS33B late endosome and lysosome associated): Progressive Familial Intrahepatic Cholestasis 12 (OMIM:620010, 3/3)
- VPS50 (VPS50 subunit of EARP/GARPII complex): neurodevelopmental disorder with microcephaly, seizures, and neonatal cholestasis (OMIM:619685, 2/2)
- WDR35 (WD repeat domain 35): cranioectodermal dysplasia 2 (OMIM:613610)
- ZNF699 (zinc finger protein 699): DEGCAGS syndrome (OMIM:619488, 1/13)

Further genes annotated to more specific terms (75):
ABCC2, ALG8, BAAT, CASK, CPOX, CPT2, DCDC2, DUOX2, DUOXA2, FARSB, FBP1, FOXE1, G6PD, GBA1, GLRX5, GPI, GPX1, HBB, HSD3B7, IARS1, IGF1, IL12A, IL12RB1, INSR, IRF5,
IYD, KIF12, KMT2D, LIPT1, LRP5, LYN, MMEL1, MYO5B, NKX2-1, NKX2-5, OTC, PAFAH1B1, PEX14, PEX2, PFKM, PIEZO1, PIGA, PKHD1, PKLR, PNPLA6, POLG2, POU2AF1, PRF1, PRKCSH, PSKH1,
ROBO1, SEC63, SERAC1, SERPINA1, SLC17A5, SLC26A4, SLC2A1, SLC30A10, SLC35A2, SLC51A, SLC5A5, SPIB, TG, TMEM67, TNFSF15, TNPO3, TPO, TSHB, TSHR, UBE2A, UBR1, UGT1A1, UROS, VIPAS39, WDR83OS
